Organism: Mus musculus
Source: Mouse Genome Informatics, Mammalian Phenotype annotations of single-gene genotypes

Genes whose perturbation gives this phenotype (11):
- Nphs2 (nephrosis 2, podocin): Nphs2<tm1Antc>/Nphs2<tm1Antc> PMID:14701729; Nphs2<tm2.1Antc>/Nphs2<tm2.1Antc> PMID:18288100
- Pdgfrb (platelet derived growth factor receptor, beta polypeptide): Pdgfrb<tm10Sor>/Pdgfrb<tm10Sor> PMID:14624252; Pdgfrb<tm1Sor>/Pdgfrb<tm1Sor> PMID:7958864; Pdgfrb<tm2Sor>/Pdgfrb<tm2Sor> PMID:7958864
- Gne (glucosamine (UDP-N-acetyl)-2-epimerase/N-acetylmannosamine kinase): Gne<tm1Dar>/Gne<tm1Dar> PMID:17549255
- Hnrnpd (heterogeneous nuclear ribonucleoprotein D): Hnrnpd<tm1Rjsc>/Hnrnpd<tm1Rjsc> PMID:17085481
- Prdx6 (peroxiredoxin 6): Prdx6<tm1Pgn>/Prdx6<tm1Pgn> PMID:12732627
- Mafb (MAF bZIP transcription factor B): Mafb<tm1Jeng>/Mafb<tm1Jeng> PMID:16847325
- Cxcr4 (C-X-C motif chemokine receptor 4): Cxcr4<tm1Qma>/Cxcr4<tm1Qma> PMID:9689100
- Col2a1 (collagen, type II, alpha 1): Col2a1<tm1Prc>/Col2a1<tm1Prc> PMID:7590256
- Fgl2 (fibrinogen-like protein 2): Fgl2<tm1Pam>/Fgl2<tm1Pam> PMID:18097026
- Gpr4 (G protein-coupled receptor 4): Gpr4<tm1Witt>/Gpr4<tm1Witt> PMID:17145776
- Tnnt3 (troponin T3, skeletal, fast): Tnnt3<tm2a(KOMP)Wtsi>/Tnnt3<tm2a(KOMP)Wtsi> PMID:23775847

Further genes annotated to more specific terms (3):
- Crim1 (cysteine rich transmembrane BMP regulator 1)
- Foxc2 (forkhead box C2)
- Col4a3 (collagen, type IV, alpha 3)

Phenotype: kidney hemorrhage
bleeding in the organ of excretion
Identifier: MP:0000533
Synonyms: kidney bleeding; kidney haemorrhage; renal haemorrhage; renal hemorrhage
Parent terms: is a internal hemorrhage; is a abnormal kidney physiology
Child terms with annotated genes: glomerulus hemorrhage (5)
